Organism: Homo sapiens
Source: Enrichr library Rare Diseases AutoRIF ARCHS4 Predictions
Set type: genes associated with a disease
Resource: https://amp.pharm.mssm.edu/geneshot/

Genes (200):
NHERF2, INF2, CRIM1, EIF4G1, NFE2L1, ACTN1, BCAR1, FKBP10, NOMO1, ABL1, MRGPRF, NOC2L, TUBB6, LRRC59, SCRIB, SH3BP4, MGAT4B, LRP5, DHX37, NCAPG2, NT5E, PERP, IPO4, GTF3C1, INCENP,
RRBP1, PSMD3, RHBDF1, KIFC1, SMG5, TRAF7, ANLN, MRC2, AKT1S1, EIF3B, DAG1, CNOT12, ZDHHC5, GAS6, AHCY, EHD2, UBE3C, FERMT2, SLC4A2, LGALS1, SLC1A5, PDIA3, GIPC1, CALU, CTNNA1,
TM9SF3, POFUT1, CAD, FOXM1, MYBBP1A, SYDE1, RPN1, CRTAP, GNG12, IPO7, SND1, EXT2, FRMD6, RANGAP1, GANAB, KDELR1, IGFBP6, SCAF1, KIF1C, EIF4H, CEP170B, PLOD1, CD248, HDGF, PARVA,
TNFRSF12A, SDF4, RAB11FIP5, VARS1, PKM, SLC39A14, SACK1G, ATAD3A, PTK7, COL12A1, E2F1, RAD23B, CHPF, SERPINH1, NIBAN2, IARS2, TIMP2, VCP, MYO1C, ACLY, INTS1, SLC39A7, CARM1, CERS2, IRAK1,
ZC3H7B, LMNB2, MYOF, COL6A1, GCN1, BOK, NECTIN2, SLC7A1, ITGB1, TSPAN4, EFEMP2, TRIP6, YAP1, HDLBP, AGRN, COPG1, ETF1, TPM4, PDIA6, PTPN11, PLXNA1, SCARF2, CANX, CD151, LGALS3BP,
GNA11, PTBP1, STIP1, CCND1, TRAM2, KDELR2, CALR, PES1, LOXL1, CENPB, ACTN4, ANTXR1, U2AF2, SNX33, B4GALT2, CDC42EP1, LAMC1, WDR5, TEAD1, ERF, PLOD3, ARHGAP23, STEAP3, P4HB, FLNB,
MCM4, CLIC4, CDC42BPB, LAMB1, PDIA4, MLEC, TJP2, PCOLCE, SLC27A4, CKAP4, GALNT2, NACC1, EPHA2, KIRREL1, FSTL1, TWIST2, SLC12A4, SEC61A1, SLC39A1, TSR1, CLUH, PLCB3, SURF4, RHOC, BSG,
CAVIN1, MFGE8, USP5, TMED2, RNH1, EPHB4, SHC1, KHSRP, VASN, COL6A2, MXRA8, NDST1, PVR, BLTP2, LAMB2, EVC, ITGB5, EMILIN1, EXT1, GPR176, TRIM28, CCDC47, CD9, LZTS2, CLPTM1

Set: Hallermann-Streiff syndrome
